# collagen binding involved in cell-matrix adhesion

Organism: Mus musculus
Source: Gene Ontology annotations
Aspect: molecular function
Evidence codes: IBA biological aspect of ancestor; IEA electronic annotation; ISO sequence orthology

Any collagen binding that occurs as part of cell-matrix adhesion.

Genes annotated directly (5):
- Itga1 (integrin alpha 1): enables, IEA; ISO
- Itga10 (integrin, alpha 10): enables, IEA; ISO
- Itga11 (integrin alpha 11): enables, ISO
- Itga2 (integrin alpha 2): enables, IEA; ISO
- Itgb1 (integrin beta 1 (fibronectin receptor beta)): enables, IBA; IEA; ISO

Identifier: GO:0098639
Parent terms: is a collagen binding; is a cell-matrix adhesion mediator activity
